Organism: Sus scrofa
Source: Gene Ontology annotations
Aspect: biological process
Evidence codes: IEA electronic annotation

Genes annotated directly (1):
- RC3H1 (ring finger and CCCH-type domains 1): involved in, IEA

Further genes annotated to more specific terms (18):
TENT4A ZFP36L2 HELZ YBX1 HNRNPD TNRC6B ZFP36L1 PAIP1 TENT4B ZFP36 CNOT1 CPEB3 DHX9 PABPC1 TNRC6C CSDE1 LOC102165761 IGF2BP1

GO term: regulation of nuclear-transcribed mRNA catabolic process, deadenylation-dependent decay
Any process that modulates the frequency, rate or extent of nuclear-transcribed mRNA catabolic process, deadenylation-dependent decay.
Identifier: GO:1900151
Synonyms: regulation of deadenylation-dependent mRNA decay; regulation of mRNA breakdown, deadenylation-dependent decay; regulation of mRNA catabolic process, deadenylation-dependent; regulation of mRNA catabolic process, deadenylylation-dependent; regulation of mRNA catabolism, deadenylation-dependent; regulation of mRNA catabolism, deadenylylation-dependent
Parent terms: is a regulation of mRNA stability
Regulates: regulates nuclear-transcribed mRNA catabolic process, deadenylation-dependent decay
Child terms with annotated genes: negative regulation of nuclear-transcribed mRNA catabolic process, deadenylation-dependent decay (10); positive regulation of nuclear-transcribed mRNA catabolic process, deadenylation-dependent decay (8)
